# adrenal

Organism: Homo sapiens
Source: Harmonizome dataset GeneRIF Biological Term Annotations
Set type: biological term
Association: gene-biological term associations from literature-supported statements describing functions of genes
Measurement: association by literature curation

Genes (218):
AAAS ABCD1 ACADVL ACD ACE ADIPOQ ADM2 ADRA2A AGRP AGT AGTR1 AGTR2 AIP AKR1C3 ALOX15B ANGPT2 AR ARMC5 ASAH1 ATP1A1 AVP BCL6 BGLAP BIRC5 BLM
BMAL1 BMP2 BMP5 BRAF BUB1B C4A C4B CA9 CACNA1D CACNA2D4 CAMK1 CCL20 CCN5 CCNB1 CCND1 CCR6 CCR7 CDH1 CDH2 CDKN1C CHGA CHGB CHRNA6 CHRNB4 CITED2
COL18A1 CREB1 CRHR1 CRHR2 CTBP1 CTBP2 CTLA4 CTNNB1 CX3CR1 CXCR4 CYB5A CYP11A1 CYP11B1 CYP11B2 CYP17A1 CYP19A1 CYP21A1P CYP21A2 CYP2W1 CYP3A7 DHCR24 DLGAP5 DLK1 DRD2 EDIL3
EDN1 EDNRA EGFR ERCC1 ERCC5 ESR1 ESR2 ESRRA FAS FGF2 FMR1 FSHR GATA4 GATA6 GHRL GHSR GJD2 GNAS HCRT HCRTR1 HCRTR2 HLA-B HSD11B1 HSD11B2 HSD3B1
HSD3B2 HTR1A HTR4 IGF1 IGF2 IGFBP3 IL1B IL6 INHA INS KCNJ5 KISS1 LEP LEPR LHCGR MAPK1 MC1R MC2R MCM4 MDK MED1 MEN1 MGRN1 MIR21 MIR24-1
MIR483 MRAP MRAP2 MUC1 NCOA4 NES NFKB2 NNT NPBWR1 NPBWR2 NPPB NPY NPY1R NPY2R NR0B1 NR1H2 NR1H3 NR1H4 NR3C1 NR3C2 NR4A1 NR4A2 NR5A1 OPHN1 P2RY1
PBX1 PDE11A PGR PHB1 PINK1 PITX1 PLD1 POMC POR POU5F1 PRKACA PRKAR1A PRKCA PRKCE PRKCZ PRKD1 PRL PROP1 PTEN PTPRD REN RGS2 RNF31 SCG2 SCG5
SDHB SDHD SHH SLC26A2 SLC29A4 SLC51B SMAD4 SMARCA2 SMARCA4 SOD1 SOD2 SP3 SPARC SPP1 SRA1 SSTR1 STAR STS SULT2A1 SYP TERF1 TERT TH THBS1 THBS2
TLR2 TLR4 TMEM127 TNF TNFRSF11B TNXB TRERF1 UCN3 UGT1A UTS2 UTS2R VDR VEGFA VHL VIPR1 WNT4 XKR3 XKRX
